Organism: Homo sapiens
Source: DGIdb

Targets (7):
- PDE3A (phosphodiesterase 3A): inhibitor; ChEMBL
- PDE4A (phosphodiesterase 4A): inhibitor; ChEMBL, TEND, TTD, TdgClinicalTrial
- PDE4B (phosphodiesterase 4B): inhibitor; ChEMBL, TEND, TdgClinicalTrial
- PDE4C (phosphodiesterase 4C): inhibitor; ChEMBL, TEND, TdgClinicalTrial
- PDE4D (phosphodiesterase 4D): inhibitor; ChEMBL, TEND, TdgClinicalTrial
- PDE7A (phosphodiesterase 7A): TEND, TdgClinicalTrial
- PDE7B (phosphodiesterase 7B): TEND, TdgClinicalTrial

Compound: DYPHYLLINE
